# congenital nonspherocytic hemolytic anemia 8

Organism: Danio rerio
Source: Alliance of Genome Resources disease annotations
Evidence codes: IEA electronic annotation

A congenital nonspherocytic hemolytic anemia that has material basis in homozygous or compound heterozygous mutation in the UMPH1 gene (NT5C3A) on chromosome 7p14.

Associated genes (1):
- nt5c3a (5'-nucleotidase, cytosolic IIIA): implicated via orthology, IEA based on NT5C3A (Hsa)

Identifier: DOID:0051007
Synonyms: CNSHA8; hemolytic anemia due to P5N deficiency; HEMOLYTIC ANEMIA DUE TO PYRIMIDINE 5' NUCLEOTIDASE DEFICIENCY; Hemolytic Anemia due to Pyrimidine 5-Prime Nucleotidase Deficiency; Hemolytic Anemia due to UMPH1 Deficiency; Hemolytic Anemia due to Uridine 5-Prime Monophosphate Hydrolase Deficiency
Parent terms: is a autosomal recessive disease; is a congenital nonspherocytic hemolytic anemia
